# positive regulation of mitotic division septum assembly

Organism: Candida albicans SC5314
Source: Gene Ontology annotations
Aspect: biological process
Evidence codes: IBA biological aspect of ancestor; IEA electronic annotation

Any process that activates or increases the frequency, rate or extent of mitotic division septum formation. Division septum formation is the assembly and arrangement of a septum that spans the plasma membrane interface between progeny cells following cytokinesis.

Genes annotated directly (1):
- TEM1 (Ras family GTPase): acts upstream of or within, IEA | involved in, IBA

Genes annotated directly: acts upstream of or within, IEA (5):
CMP1, CDC24, CDC5, RGD1, CDC15

Identifier: GO:0140281
Synonyms: activation of division septum formation involved in mitotic cell cycle; activation of formation of division septum involved in mitotic cell cycle; activation of mitotic division septum assembly; activation of septin assembly and septum biosynthesis involved in mitotic cell cycle; activation of septin assembly and septum formation involved in mitotic cell cycle; positive regulation of division septum formation involved in mitotic cell cycle
Parent terms: is a positive regulation of division septum assembly; is a regulation of mitotic division septum assembly; is a positive regulation of mitotic cytokinetic process
Regulates: positively regulates mitotic division septum assembly
